# STAT4 (signal transducer and activator of transcription 4)

Organism: Homo sapiens
Source: ChEA3 tissue library, cervix
Content: genes co-expressed with the factor in samples of this tissue

Co-expressed genes (300):
IL2RA, CALCRL, APOBEC3A, CYRIA, EREG, SDS, SAMSN1, MS4A4A, GTF2H5, SERPINB9, FCGR2B, GPR132, LILRA1, MS4A7, IL10, COXFA4L3, SLC16A10, PDCL3, RGS1, CMTM7, DAPP1, SLAMF1, BIRC3, CD48, CD86,
BATF, CCL20, PLAUR, HLA-DRA, IL23A, CCR7, IL7R, GPR84, N4BP2L1, GPR183, RPS18P13, TNFAIP8, PKIB, CLEC4E, ZNF277, RP1-181J22.1, CD53, RALYL, CARD16, KMO, CASP5, MMP12, MPHOSPH6, CASP1, RP4-756H11.5,
SELENOK, RPL21P11, TNFAIP6, MS4A6A, RENBP, LYZ, PIK3R5, LY86, TMEM71, F13A1, CD1E, RPL3P4, HLA-DOA, DYNLT1, LILRA3, ENTPD1, CD80, HLA-DPB1, PCDHA5, LILRB2, IL1RN, CYTIP, LPXN, CHURC1-FNTB, CLEC4D,
DNAJC15, LIMS1, TASL, CCL18, RPL24P8, RPL34P26, ADAM28, MTHFS, GK, CD58, RPS23P7, CD300E, ARHGAP25, HAVCR2, Z97634.3, PLSCR1, AOAH, HLA-DMA, CCL3, NLRP3, FPR3, RPL12P13, ASGR2, BCL2A1, CD69,
RNASE6, TPMT, NPL, HLA-DMB, SERPINA1, ATP6V1C2, CHST7, WFDC8, OLR1, GBP5, GBP1, IFNGR1, RPL7P50, ZNF350, ADAMDEC1, CREM, RP11-231P20.2, ST18, CTSS, CLIC2, IL1B, PIK3AP1, FBXO6, SLC9A4, MRPL33,
TMEM35B, G0S2, UGT2B15, CCRL2, TNF, DPH3, XKR9, ANKRD22, MEFV, MRC1, RP11-466F5.3, TREM1, TLR4, RGS18, SRGN, PECAM1, AK9, SNAP23, RCSD1, PSTPIP2, EPSTI1, CABP7, CXCL14, TRAF1, SINHCAFP3,
CTB-63M22.1, EIF1B, IQGAP2, SH2D1A, PTPN2, ARSK, MMP19, RPL6P7, RGS2, C4orf33, RUNX3, SIGLEC15, AQP9, B2M, RP11-112N23.1, ANKRD44, ZNF662, VNN1, AC073055.2, FCN1, PTPRC, EVI2A, VMO1, IDO1, CHI3L2,
RP2, RP1-273G13.1, HLA-F, TNFSF13B, LAP3, MGAT4A, NPC2, LCP1, TMEM106A, SDCBP, LAIR1, TNIP3, CH17-60O17.11, IGHVII-44-2D, NAMPTP1, ADGRE3, STMP1, CTD-2061E19.1, NEUROD2, TYROBP, PSME2, CSF1R, HLA-DRB3, PLAC8, COMMD6,
LPAR4, RAMAC, RPL3P7, GBP2, VPS29, ATAD3C, EAF2, FCAR, LGALS2, ZNF843, AC020983.5, RPS27P29, CCNH, ZNF90, CSTA, RP11-691N7.6, CLEC12A, CCL4, GBP3, LAMTOR3, BMPR1B, RP11-365F18.3, APOBEC3G, C3AR1, LY96,
FCGR3A, TLR1, AL513523.1, AL513523.2, FGL2, MMP9, TMSB4XP4, MAP3K7CL, CAMK2B, PDCD6IPP2, DIRAS2, SFT2D1, CCDC152, SDHD, WASHC3, CPB1, TAX1BP1, RSU1, TLE4, P2RY14, PILRA, GPR65, SLC4A8, AC002075.4, UBE2W,
COX17, ATP5PF, WBP4, RPS15AP5, RNFT1, RNF13, COX16, NMI, CKLF-CMTM1, TNFRSF1B, PNPLA8, CALHM6, CXCL13, IRAK4, LMBRD1, AC092155.1, LAMTOR5, MILR1, SLAMF7, AC090498.1, CPPED1, PLEK, MYL12A, SLC60A1, ZRSR2,
C1orf162, LIPT1, GLRX, NEDD4L, SEM1, RRAGD, POMP, IAH1, INGX, RP11-477G18.1, THAP1, HLA-DRB1, S100B, CD209, FPR2, CTD-2090I13.3, P2RY10, NR1I3, ACSL1, RNF181, RPL35P1, SLC31A2, HCK, RPL10P5, ZNF396
